Organism: Homo sapiens
Source: Enrichr library Rare Diseases GeneRIF Gene Lists
Set type: genes associated with a disease
Resource: https://www.ncbi.nlm.nih.gov/gene/about-generif

Genes (41):
AGBL5 ARSA ARSB ARSG BMP4 CDH16 CTSA DNAJC17 DPP4 EXTL2 EXTL3 FGF2 FKBP14 GAA GALC GALNS GBA1 GLA GLB1 GNPTAB GNS GUSB HGSNAT HYAL1 IDS
IDUA IGF2 INSR NAGLU NEU1 NODAL NPR2 PDIA5 RAB33B RSPRY1 SGSH SMPD1 SUMF1 TNF TRPV4 VPS33A

Gene set: Mucopolysaccharidosis
